# NCK1-DT (NCK1 divergent transcript)

Organism: Homo sapiens
Source: LncTarD

Positively regulated targets (5):
- NCK1 (NCK adaptor protein 1): Ovarian cancer, ceRNA(miR-137), tumorigenesis(+);chemoresistance(+); PMID 31761329
- BCL9 (BCL9 transcription coactivator): Gastric cancer, ceRNA(miR-22-3p), WNT/beta-catenin signaling pathway(+);cell proliferation(+);cell invasion(+);cell migration(+); PMID 33974352
- MSH2 (mutS homolog 2): Cervical cancer, ceRNA(miR-134-5p), chemoresistance(+);apoptosis process(-); PMID 30221354
- TRIM24 (tripartite motif containing 24): Malignant glioma, ceRNA(miR-138-2-3p), cell proliferation(+);cell invasion(+);cell migration(+);angiogenesis(+);WNT/beta-catenin signaling pathway(+); Malignant glioma, ceRNA(miR-137), chemoresistance(+); PMID 32293515, 31750728
- CDK1 (cyclin dependent kinase 1): Cervical cancer, ceRNA(miR-6857), cell proliferation(+);cell cycle(+); PMID 29416014
